Organism: Homo sapiens
Source: Harmonizome dataset GWASdb SNP-Disease Associations
Set type: disease
Association: gene-disease associations by manual GWAS curation
Measurement: genetic association by data aggregation from genome-wide association and other genetic association studies

Genes (25):
GRID1, ZNF804B, MCTP1, CAMK1D, AKAP6, NTNG1, SGPP2, WWOX, NALF1, VGLL4, LRP2, ALDH4A1, QSOX1, CCDC28B, LOXL3, FSTL5, FMNL3, SPATS2, E2F5, CRMP1, QPRT, ATP2C1, MTHFS, DMXL1, PDZD7

Gene list: anorexia nervosa
An eating disorder characterized by refusal to maintain a healthy body weight, and an obsessive fear of gaining weight due to a distorted self image. (Human Disease Ontology, DOID_8689)
Link: http://jjwanglab.org/gwasdb/gwasdb2/gwasdb2/go_trait/DOID:8689
